Organism: Homo sapiens
Source: Enrichr library DepMap WG CRISPR Screens Broad CellLines 2019
Set type: genes whose CRISPR knockout reduces the fitness of a cancer cell line
Resource: https://depmap.org/

Genes (249):
HEATR6, OSGIN1, ATP5PF, CYP27B1, TIPRL, FOXL2, DPH1, CCS, TRMT61A, GTF3C3, LCE1E, HEATR3, TDP2, LIMS1, VPS39, POLE3, DCAF15, MIMS1, LTB4R2, CIZ1, DNMT1, TRNP1, PCNT, DNAJB6, MTRNR2L1,
KIF18B, OPA1, YPEL1, RFFL, OGFR, CEP135, BRAT1, SNAP29, PTMA, PDZK1IP1, CIT, USP17L5, OSBP, CWC25, YIPF5, TREML2, PDCD6IP, KXD1, WRAP73, ESCO2, PIGW, C3orf38, AAAS, FANCF, MDM2,
MYB, NFE2L2, INTS12, GOLGA8N, DPPA5, TRAF7, GOLGA6L10, POLR1G, PRKAR1A, HAPLN2, OGFOD1, NUFIP1, STN1, RBX1, SNRPB2, ATP5PB, STUB1, PALB2, WWTR1, DGCR8, WHAMM, PPP1R14B, OR4N4, ZC3H11A, TSC22D2,
CPAMD8, H2BC21, DBNDD1, RPUSD3, OR4N2, MPHOSPH6, ZNF622, BORCS8, SLX9, CNTNAP1, PRP4K, ADAT3, TMEM167A, GTF2H2, UBIAD1, SYT2, PPM1D, LARP1, CS, SMUG1, RPL13A, RHNO1, XRCC1, TSSK4, ILK,
PGBDF, MTMR3, RFC1, MARCHF9, CTU1, CIP2A, GPATCH1, ACD, CCDC78, TMED9, MSRB1, DNM1, ATP6V0D1, PRAMEF17, LAMTOR1, KMT5A, ELP4, TSC2, H2BC15, RBM4, TRIP12, SOCS3, CENPP, EPC2, IPO5,
CCL5, PDE6B, VAT1, ABHD17A, UMPS, TRMT6, BRAP, SV2A, TOMM70, ZNF335, CEP55, RBM23, DAXX, MZF1, NEK2, COG7, CERCAM, C16orf86, PFDN4, POC1A, UCHL5, LEMD2, BRD2, TMEM240, RRAGA,
PCDHA4, TUBD1, WBP4, CCNL2, BTF3, BOD1L1, NPIPB5, ITGAV, RPL22L1, HCRTR1, ANKRD11, KRAS, UXS1, LSM10, LENG1, CBLN1, CCP110, SDHAF1, HNRNPCL1, HCFC1R1, CYB5R4, SPDYE1, BET1, SLX1A, ACOT12,
METTL23, SCYL1, ARMC5, CDK10, RNFT2, BOLA2, MEX3A, TRIT1, RBIS, SREBF1, ELOF1, BAIAP3, CDH5, NAGLU, ATP5PO, KRT17, SYNCRIP, LCMT1, SPATA31A5, OR2A1, TBXT, SUCO, ATP5MG, SLC4A5, GON4L,
PSMF1, UPK3BL1, CPAP, EEF1AKMT2, TNFRSF12A, EMC2, RHEB, ADNP, TUBA3D, RAB18, VPS72, IPO4, ERP44, PDS5A, CA7, TAPT1, LARP4, RASA4, CHST4, TRIM49C, HSPA13, TAF3, HSD11B2, EAF1, IER3IP1,
CHTF18, CYP4F11, GOLGA6B, NPIPA5, ATP5F1A, ZNF658, MAEA, WRN, GOLGA6L6, TAF4, XYLT2, TVP23C, RAB4A, RAB26, DDX19B, KPNA6, CAND1, DSCC1, MAST3, TMEM97, WDR54, CAMLG, PGLS, ATXN10

Set: NCI-H460
